Transcription factor: ZNF8 (zinc finger protein 8)
Species: Homo sapiens
Database: ChEA3 tissue library, ovary
Content: genes co-expressed with the factor in samples of this tissue

Co-expressed genes (300):
ZNF264, ZNF445, HLA-V, FAM221A, SLC35E3, ZNF587, RASEF, ZNF490, MORC4, ZBTB8A, TRIM72, AGO3, FCN1, PEX26, ZNF506, ATP9B, WDPCP, HNRNPA1P54, ZNF554, MED18, ZNF26, IGSF9, NIBAN3, ADAMTSL3, NPIPB4,
ZPR1, RILPL2, PEAK1, KLRD1, ABCC9, ZKSCAN3, CYSLTR1, C2orf92, CFAP74, CNR2, ZNF844, ZNF101, TSNARE1, HLA-DQA1, HINFP, KIF26B, ZNF347, C4orf36, GABPB2, RPAP2, ZNF471, ZNF674, MTRFR, ALG11, ZNF546,
MIPOL1, SFI1, FAM241A, METTL2B, MDM4, ICA1L, MPV17L, OR10R3P, POU2AF1, RP11-1023L17.1, TMEM45A, VASH2, HELB, EPHA1, SAG, YIPF4, TAF8, RP11-44M6.3, RREB1, PIPSL, PCSK7, CFAP54, NEDD4, ZNF397, PCDHA4,
NOPCHAP1, ASTN2, LRMDA, CACNA1A, SLC27A1, CHST12, KYNU, AC110926.4, COL16A1, TMEM212, ORAI2, CDKL5, GNB5, SSTR2, CA5A, KIAA1328, TMEM266, TRMT9B, ADAMTS4, CLN5, TEDDM1, AGO2, MSH5, SLC38A6, DUOX1,
ZNF665, MAB21L3, SPIRE2, FRK, BORCS8, ZNF713, BLOC1S6, PGPEP1, CUL9, ZNF154, ZNF382, RP11-124L9.2, DRAXIN, DPPA4, ZC3H11D, CYP3A5, FAM227A, AP1M1, SLC25A16, ASB3, ZNF556, ZNF320, RP11-483G21.3, MTCO1P51, TOGARAM2,
SLC49A3, P2RX5-TAX1BP3, LRTOMT, GNRHR2, MTO1, SFT2D2, TANGO2, SLC5A5, PSTPIP1, DNAL1, GRM2, RP11-560A7.1, ZNF519, IQCN, SZT2, AP000347.2, EPB41L4A, ZNF791, MYL10, PRELP, CDH22, MORN3, GARIN5B, KREMEN1, ZNF724,
PLEKHM1P1, MROH7, HDAC6, ARL2BPP1, AL353898.1, RYR1, ABCC10, CYB5R5, TBC1D8B, MFSD6L, RP11-286N22.8, TMEM119, AP4S1, STK33, RP11-814E24.1, AC092933.4, CTD-2521M24.4, CCDC122, SH2D3A, INTU, FTO, RPS6KA5, FAM228B, ZBTB25, RP11-390M11.1,
SEPTIN7P2, KPNA5, MTCO1P1, MYLK3, RP11-355I22.8, SOX10, RP11-153I24.5, ZNF766, THAP12P5, MAP4K1, RP11-549A6.1, PPP1R21, NDUFV3, CCDC125, ZNF785, SSBP2, ZNF558, BTBD7P1, SULT1B1, ZSWIM1, OPA3, TMEM63A, ADCY2, ZNF788P, IGHVII-30-43,
TRIM22, CNKSR3, ODF2L, CFAP97D1, PHLDB1, CH507-254M2.4, ZSCAN30, GTF2IRD2, MED28, RP11-1109M24.15, MAGI2, FOXJ1, TMEM192, MR1, ASS1P1, AC018442.1, FAM27E3, IRX1, BTBD19, PLXNB1, MECOM, MTND4LP10, DMAC2L, RP11-140K17.2, SOD2,
GATD1, PTCRA, RP11-565H13.3, OR51H2P, NOTCH4, LRRTM4, LSAMP, HLA-DQB2, RP11-176H8.1, RP11-331G2.6, PDE10A, ST8SIA1, FBXO15, CICP11, GSN, NUPR1, GOSR1, KCNB1, AC002984.2, RP11-510M2.4, SHE, TCF7, LGALS7, RP5-964H19.2, KRTAP10-13P,
EXOGP1, MED28P8, TCEANC, RP11-97N10.1, MARK2P6, RP4-728D4.3, KSR2, CCL5, FSIP2, AIPL1, SMAD2, BRWD1P3, MTND1P11, ADAM32, MGAT4C, SLC22A8, AMELX, ABCA17P, ZNF426, CHRNB4, ZNF557, RP6-218J18.2, XPNPEP3, OSCAR, Z95704.3,
LRIG2, RP11-229P13.2, KANSL1, IRGQ, DDAH2, ITGAL, RP5-901A4.5, TSPAN10, ATG2A, SUMO2P17, LRRN2, ZNF585B, RP11-747H12.1, BCAM, PXMP4, DACT3, PKNOX2, IFNL4, FGF13, GTF2IP7, RP11-296P7.4, GTPBP10, RP11-397E7.4, CACNA1D, WFIKKN1
